Signaling by Overexpressed Wild-Type EGFR in Cancer
Homo sapiens, Harmonizome dataset Reactome Pathways

Link: http://www.reactome.org/PathwayBrowser/#/R-HSA-5638302
Set type: pathway
Association: protein-pathway associations from curated pathways
Measurement: association by literature curation

Genes (179):
ADAM10 ADAM12 ADAM17 ADCY1 ADCY2 ADCY3 ADCY4 ADCY5 ADCY6 ADCY7 ADCY8 ADCY9 AGO1 AGO2 AGO3 AGO4 AKT1 AKT1S1 AKT2 AKT3 AP2A1 AP2A2 AP2B1 AP2M1 AP2S1
ARHGEF7 BAD BTC CALM1 CAMK4 CASP9 CBL CD19 CD28 CD80 CD86 CDC42 CDK1 CDKN1A CDKN1B CHUK CLTA CREB1 CSK EGF EGFR EPN1 EPS15 EPS15L1 ERBB2
ERBB3 ERBB4 EREG FGF1 FGF10 FGF16 FGF17 FGF18 FGF19 FGF2 FGF20 FGF22 FGF23 FGF3 FGF4 FGF5 FGF6 FGF7 FGF8 FGF9 FGFR1 FGFR2 FGFR3 FGFR4 FOXO1
FOXO3 FOXO4 FRS2 FYN GAB1 GRB2 GRK2 GSK3A GSK3B HBEGF HGS HRAS IL6 IL6R IL6ST IRS1 IRS2 ITPR1 ITPR2 ITPR3 JAK1 JAK2 KIT KITLG KL
KLB KRAS LCK LRIG1 MAP2K1 MAP2K2 MAPK1 MAPK3 MAPKAP1 MDM2 MIR26A1 MIR26A2 MLST8 MOV10 MTOR NR4A1 NRAS NRG1 NRG2 NRG3 NRG4 PAG1 PDE1A PDE1B PDE1C
PDGFA PDGFB PDGFRA PDGFRB PDPK1 PHLPP1 PHLPP2 PIK3CA PIK3CB PIK3CD PIK3R1 PIK3R2 PIK3R3 PLCG1 PRKACA PRKACB PRKACG PRKAR1A PRKAR1B PRKAR2A PRKAR2B PRKCA PRKCD PRKCE PRKCG
PTEN PTPN11 PXN RAF1 RICTOR RPS27A RPS6KB2 SH3GL2 SH3KBP1 SHC1 SOS1 SPRY1 SPRY2 SRC STAM STAM2 THEM4 TNRC6A TNRC6B TNRC6C TRAT1 TRIB3 TSC2 TYK2 UBA52
UBB UBC VAV1 YWHAB
